Organism: Homo sapiens
Source: Alliance of Genome Resources disease annotations
Evidence codes: IAGP association of genotype and phenotype

Associated genes (1):
- TBCE (tubulin folding cofactor E): implicated, IAGP

Disease: Kenny-Caffey syndrome type 1
A Kenny-Caffey syndrome that has material basis in homozygous or compound heterozygous mutation in the TBCE gene, encoding tubulin-specific chaperone E, on chromosome 1q42.
Identifier: DOID:0080722
Synonyms: KCS1; Kenny-Caffey syndrome, autosomal recessive; Kenny-Caffey syndrome, autosomal recessive form; Kenny-Caffey syndrome, type I
Parent terms: is a autosomal recessive disease; is a Kenny-Caffey syndrome
